# cardiolipin phospholipase D activity

Organism: Xenopus tropicalis
Source: Gene Ontology annotations
Aspect: molecular function
Evidence codes: IEA electronic annotation; ISS sequence or structural similarity

Catalysis of the reaction: a cardiolipin + H2O = a 1,2-diacyl-sn-glycero-3-phospho-(1'-sn-glycerol) + a 1,2-diacyl-sn-glycero-3-phosphate + H(+).

Genes annotated directly (1):
- pld6 (phospholipase D family member 6): enables, ISS; IEA

Identifier: GO:0035755
Parent terms: is a D-type glycerophospholipase activity
